GO term: reticulophagy
Species: Gallus gallus
Database: Gene Ontology annotations
Description: The selective autohagy process in which parts of the endoplasmic reticulum are loaded into autophagosomes, delivered to the vacuole, and degraded in response to changing cellular conditions.
Identifier: GO:0061709
Synonyms: autophagy of the endoplasmic reticulum; autophagy of the ER; endoplasmic reticulum autophagy; ER autophagy; ER-phagy
Parent terms: is a macroautophagy
Aspect: biological process
Evidence codes: IBA biological aspect of ancestor; IEA electronic annotation; ISS sequence or structural similarity

Genes annotated directly (6):
- UBA5 (ubiquitin like modifier activating enzyme 5): involved in, IEA; ISS
- RETREG1 (reticulophagy regulator 1): involved in, IEA; IBA
- UFM1 (ubiquitin fold modifier 1): involved in, IBA; IEA; ISS
- BNIP3 (BCL2 interacting protein 3): involved in, IBA; IEA
- TMEM173 (transmembrane protein 173): involved in, IBA; IEA; ISS
- UFL1 (UFM1 specific ligase 1): involved in, IBA; IEA; ISS

Genes annotated directly: involved in, IBA (10):
ATG2A, SNX7, TEX264, ULK3, LOC107055991, ATG9A, RETREG2, ULK1, ULK2, RB1CC1

Genes annotated directly: involved in, IEA (4):
DDRGK1 RETREG3 UBAC2 UFC1
